Organism: Mus musculus
Source: miEAA, GO Annotations indirect mature

microRNAs (3):
mmu-miR-183-5p, mmu-miR-19a-3p, mmu-miR-30e-5p

microRNA set: negative regulation of planar cell polarity pathway involved in cardiac muscle tissue morphogenesis (GO:2000151)
